Organism: Homo sapiens
Source: Harmonizome dataset PFOCR Pathway Figure Associations 2023
Set type: pathway

Genes (10):
ABRA, DSTN, EFNB2, FN1, JUN, NOS1, NOS2, NOS3, RHOA, SRF

Set: PMC2755790__F1
Network analysis of differentially expressed proteins (red symbols) involved in arteriogenesis (Pathway Figure Optical Character Recognition, )
Study: PMC2755790
Link: https://pfocr.wikipathways.org/figures/PMC2755790__F1.html
